filiform apparatus
Arabidopsis thaliana, Gene Ontology annotations

A complex of cell wall invaginations in a synergid cell, similar to those in transfer cells.

Identifier: GO:0043680
Parent terms: is a cellular anatomical structure; part of cell wall
Aspect: cellular component
Evidence codes: IDA direct assay

Genes annotated directly (6):
- AT4G08875 (Putative membrane lipoprotein): located in, IDA PMID:31147494
- HERK1 (hercules receptor kinase 1): located in, IDA PMID:31867824
- FER (Malectin/receptor-like protein kinase family protein): located in, IDA PMID:17673660; IDA PMID:21071669
- DD11 (downregulated in DIF1 11): located in, IDA PMID:17693534
- AT5G59700 (Protein kinase superfamily protein): located in, IDA PMID:31867824
- AT4G08869 (Putative membrane lipoprotein): located in, IDA PMID:31147494
